microRNA set: C2orf88
Species: Homo sapiens
Database: miEAA, miRTarBase mature

microRNAs (1):
- hsa-miR-125b-5p
